Organism: Drosophila melanogaster
Source: Alliance of Genome Resources curated wild-type expression

Genes expressed here (1):
- dlg1 (discs large 1): (third instar larval stage, immunohistochemistry) PMID:18501681

Structure: embryonic/larval antennal lobe tract
Tract of the larva that connects the antennal lobe to other neuropils in the protocerebrum, including mushroom body and lateral horn (Nassif et al., 2003; Hartenstein et al., 2015). There are three of these, the medial, mediolateral and lateral antennal lobe tracts (Das et al., 2013). They are larval counterparts to the adult antennal lobe tracts (Nassif et al., 2003).
Identifier: FBbt:00007148
Synonyms: embryonic/larval antenno-cerebral tract; larval ACT; larval antenno-cerebral tract
Parent terms: is a antennal lobe tract; part of larval brain
